# sperm mitochondrial sheath assembly

Organism: Rattus norvegicus
Source: Gene Ontology annotations
Aspect: biological process
Evidence codes: IEA electronic annotation; ISO sequence orthology; ISS sequence or structural similarity

The assembly and organization of the sperm mitochondrial sheath, the tightly packed helical sheath of ATP-producing mitochondria restricted to the midpiece of the sperm flagellum.

Genes annotated directly (7):
- Armc12 (armadillo repeat containing 12): involved in, ISO
- Ccdc188 (coiled-coil domain containing 188): acts upstream of or within, ISO
- Cfap61 (cilia and flagella associated protein 61): acts upstream of or within, ISO
- Klc3 (kinesin light chain 3): involved in, ISS; ISO
- Lrrc46 (leucine rich repeat containing 46): acts upstream of or within, ISO
- Misfa (mitochondrial sheath formation associated): involved in, ISO
- Vdac3 (voltage-dependent anion channel 3): involved in, ISS; ISO

Genes annotated directly: involved in, IEA; ISO (4):
- Tbc1d21 (TBC1 domain family, member 21)
- Cfap58 (cilia and flagella associated protein 58)
- Cfap65 (cilia and flagella associated protein 65)
- Gk2 (glycerol kinase 2)

Identifier: GO:0120317
Parent terms: is a cellular component assembly; part of sperm flagellum assembly
